Organism: Homo sapiens
Source: Rat Genome Database disease ontology annotations
Evidence codes: EXP inferred from experiment; IAGP association of genotype and phenotype

Genes annotated directly (1):
- GBF1 (golgi brefeldin A resistant guanine nucleotide exchange factor 1): EXP from CTD; IAGP from ClinVar; IAGP from OMIM; 1 more

Disease: Charcot-Marie-Tooth disease dominant intermediate A
A Charcot-Marie-Tooth disease intermediate type that has material basis in variation in the region 10q24.1-q25.1.
Identifier: DOID:0110202
Synonyms: autosomal dominant intermediate Charcot-Marie-Tooth disease type A; axonal Charcot-Marie-Tooth disease, type 2GG; Charcot-Marie-Tooth neuropathy, dominant intermediate A; Charcot-Marie-Tooth neuropathy, type 2GG; CMT2GG; CMTDIA
Parent terms: is a Charcot-Marie-Tooth disease intermediate type; is a autosomal dominant disease
